RNF2 27304074 Chip-Seq ESCs Mouse
Mus musculus, Enrichr library ChEA 2022

Study: PMID:27304074
Set type: target genes near binding peaks of a transcription factor in ChIP experiments
Resource: https://maayanlab.cloud/chea3/

Genes (1205):
Tpm2, Cpeb3, Hs6st2, Foxo6, Tbx5, Apbb1ip, Mab21l1, Pou3f1, C2cd4c, Eya4, Adcy8, Nup62cl, Barhl2, C1ql1, Gata2, Tacstd2, Fgf9, Vsig8, Ube2m, Obscn, Prkch, Smo, Apoo, Atl3, Mctp1,
Crim1, Uggt2, Foxc2, Shb, Rspo2, Celf4, Cbln2, Sfxn3, Hspa2, Lypd1, Vwc2, Nkx2-6, Gpr26, Adam33, Ptf1a, Rabac1, Dnajc22, Ppp1r15b, Phox2b, Itpripl2, Fam43b, Satl1, Slit1, Hspb1, Jag1,
Klhl29, En2, Elf2, Lipg, Sel1l3, Hapln2, Osr1, Phldb1, Tmem151a, Eif5a2, Atf3, Foxp4, Dmrt2, Pou4f2, Uncx, Zkscan2, Slc35d3, Fa2h, Faah, Nppc, Esr2, Axin2, Gata4, Amn, Susd1, Syt10,
Cadm2, Lctl, Ptprd, Alx1, Hs3st3b1, Rbm17, Rnf157, Casz1, Kcnj9, Fezf2, Nkx2-2, Fam50b, Cgrrf1, Ank1, Chrm3, Hmx1, Olig3, Cyp26b1, Shox2, Bcl11a, Wnt9a, Megf6, Rerg, Csrp1, Gjd3,
Lmo1, Spats2l, Npy, Arhgap9, Socs3, Cadm3, Nxph4, Ezh2, Mrc2, Tbkbp1, Mxi1, Eif4e3, Fgfr3, Grwd1, Myh13, Rassf2, Adora2b, Gpr88, Galr1, Nudt9, Foxe1, Sfrp2, Hhat, Camk4, Rax,
Prickle1, Opcml, Frat2, Grip1, Kcnq5, Pth2, Kcnk10, Meis2, Ildr2, Vegfa, Vldlr, Foxl1, Man1c1, Slc26a11, Cabp1, Sntb1, Bcan, Wnt10a, Dlx3, Maml3, Wnt7b, Cacnb3, Pax5, B3gat2, Irx5,
Esrrg, Slc35e4, Ppp3cc, Dgkz, Slc1a2, Lfng, Jak1, Prdm14, Popdc3, Sox17, Tcf12, Cenpk, Nfatc1, Olfm2, Nyx, Fam181b, Spock2, Rftn1, Dmbx1, Engase, Nuak2, Hes6, Efhd1, Prom1, Fst,
Egr3, Zic2, Hnf1b, Nrn1, Atg9b, Gpr150, Cbx4, Plxnc1, Rasgrf1, Cebpb, Casp7, Gpr161, Grin2b, Hpse, Sox9, Sim1, Sgpp1, Gsx2, Bmp6, Cacna2d3, Egln3, Bmp4, Obsl1, Golt1b, Olig1,
Mab21l2, Epas1, Hlf, Nrp1, Extl1, Mex3b, Pax6, Sema4c, Kbtbd11, Plekhh3, Agap2, Aqp2, Dab2ip, Ccdc28a, Fras1, Crlf1, Stk31, Gpr37, Gp1bb, Zswim6, Pcdh17, Tbx15, Mrps33, Pik3c2b, Abtb2, Insm1,
Calcoco1, Ppm1l, Chrd, Dmrt3, Cnih3, Wnt5b, Cadps2, Mid2, Bcl11b, Gpr27, Otub1, Fbxo46, Ptma, Chst11, Grid2, Esrp1, Nanos2, Sim2, Zic1, Sost, Msx2, Gadd45g, Stxbp6, Ybx2, Gsc,
Htr1f, Snx18, Tesc, Rhbdl3, Shc3, Tiam2, Scn4b, Kcnq4, Otx1, Hdx, Rgs6, Tbx18, Cdc42ep3, Kcnj12, Ltbp2, Hlcs, Pkp1, Hoxa13, Snx20, Tfdp1, Cyp46a1, Abr, Dll1, Rad50, Zdhhc14,
Nrp2, Kcnk1, Mapk15, Sall3, Cacna1e, Foxd4, Ube2q1, Shank1, Tbc1d4, Zic5, Pappa, Mafa, Kcnc2, Sox8, Paqr4, Entpd2, F9, Pcdhac2, Cpd, Pdzrn4, Igdcc4, Pwwp2b, Cbln1, Robo2, Gpr25,
Onecut2, Jph4, Pip4k2a, Mdfic, Myrip, Foxb1, Prr19, Zfpm1, Nkx3-2, Igf2bp3, Rhobtb1, Lpin2, Dok1, Gfra2, Hs6st3, Cilp2, Shisa3, Npr3, Ppa1, Gng8, Bcr, Ctnnd2, Dgkh, Irx4, Sox6,
Irx3, Spop, Id2, Larp1b, Pitx2, Shisa9, Meox2, Fzd9, Rbm20, Rspo1, Wnk2, Ihh, Capn10, Rfx4, Duoxa2, Emx1, Nell2, Dap, Pax1, Ooep, Sema7a, Hrk, Rbp4, Cdc37, Hoxb13,
Sox14, Jdp2, Kcns1, Txndc11, N4bp2, Scarf2, Cdh23, Lgr5, Ttll11, Hoxb3, Hsd17b1, Iqsec3, Bcl7b, Dtx4, Alcam, Kcnb2, Tnfaip2, Vgll2, Kcng1, Rtn4rl1, Htr1a, Ebf2, Commd3, Necab2, Des,
Ccno, Nr4a2, Prima1, Fam20c, Id4, Ovol2, Slc17a6, Trib2, Dll4, Lats2, Foxd2, Fat3, Hic1, Isl1, Nup160, Cdk1, Sgpp2, Fosl2, Sox7, L3mbtl3, Grin2c, Otud1, Elk3, Nr4a3, Kcnk2,
Flt1, Insl3, Ankrd33, Rai1, Zwint, Sema6a, Tigd5, Marcks, Dbndd2, Btbd17, Plekha2, Ccnd2, Tnfrsf13c, Nrxn1, Sgcd, Grm4, Whrn, Foxa2, Slfn5, Phlda2, Rap2b, Peli2, Arx, Gabra4, Siglec15,
Apba1, Epha6, Cartpt, Fam53b, Csmd1, Igfbp2, Plcl1, Foxo3, Cdh2, Lin7a, Tns1, Rgs20, Tbr1, Sema6c, Lhfpl3, App, Dmrta2, Vwa2, Six2, Trim2, Erbb4, Sox13, Psd, Irf2, Nhlrc4,
Dmrta1, Sdc1, Nkx2-1, Pax9, Fbn1, Lrig3, Arhgef4, Cdc14b, Tmem132e, Slc32a1, Tulp1, Gsc2, Colec12, Hdac2, Arhgap36, Ntn1, Lrrn1, Mdga2, Ebf3, Elovl3, Slitrk6, Igfbp5, Celsr2, Ppargc1b, Irf4,
Wnt1, Vsx1, Kif26a, Llgl2, Kif1a, Irs1, Slitrk4, Hoxc12, En1, Ddn, Tshz3, Col5a1, Irak3, Dsp, Robo3, Hoxd8, St8sia6, Greb1, Syt12, Bach2, Alx4, Ppp1r16b, Atoh1, Twist2, Dock3,
Cacng4, Plrg1, Samd5, Neurog2, Rnf130, Gcnt4, Mafb, Pak6, Tnfaip8l2, Mrs2, Cd14, Pfdn4, Hcn4, Adamts7, Chsy3, Adcy5, Klhl35, Lhx3, Gfi1, Pls3, Ppl, Cacnb2, Stac2, Bcl2, Mast4,
Slc6a5, Ecel1, Pax2, Dpf3, Fcrlb, Cacna1d, Fam47c, Kif21b, Tnfrsf25, Ssbp2, Cables1, Slc30a3, Supv3l1, Runx1, Lbx1, Tnxb, Sox11, Crhr1, Ust, Aff2, Fibcd1, Sdk2, Pax7, Megf11, Stc2,
Kcnj4, Ptpn14, Mkx, Col15a1, Kctd12, Pknox2, Hlx, Pparg, Dlx6, Naalad2, Lonrf2, B3gnt6, Hand1, Psd2, Mn1, Sox18, Fzd3, Mga, Kcna3, Slc22a4, Ascl1, Slc7a10, Egr2, Slco5a1, Stx6,
Rgma, Plagl1, Grb10, Jag2, Rab17, Dusp15, Rasl10a, Rprml, Filip1l, Dlx5, Spaca3, Fev, Ralyl, Bdnf, Arhgap31, Ankrd34a, Nfix, Slitrk5, Prdm1, Vwa5b2, Fjx1, Vstm2b, Ptprs, Bmpr1b, Slc24a3,
Adra1d, Tbx3, Slc18a3, Phyhipl, Wnt7a, Dedd2, Prdm13, Esrrb, Stam2, Pou4f3, Kcnma1, Fam110c, Cpvl, Igfbp3, Wbp2nl, Cacna1g, Sarm1, Rps6ka4, Supt3, Kctd15, Cav1, Rnf207, Alx3, Ppp1r3d, Zfp36l1,
Ier5, Bhlhe41, Fli1, Kcnd3, Abca3, Dock10, Pde6b, Shisa6, Tmcc3, Shisa2, Foxd1, Dhx15, Spon1, Slit2, Galnt13, Efna5, Tdrd7, Gdnf, Tlx1, Nkx2-5, Hoxc6, Pou3f3, Lrrc4b, Osr2, Msl3,
Nr5a2, Ttc9, Stox2, Col19a1, Gsx1, Zbtb46, Wnt9b, Nab2, Deaf1, Smarcad1, Hpse2, Gata5, Adamts5, Dpysl5, Bmp7, Insig1, Pard3b, Tbx4, Bst2, Aqp5, Tpp1, Ptpdc1, Cry1, Erlin1, Trib1,
Phox2a, Pde5a, Vash2, Cntln, Grin2a, Zfhx3, Ostm1, Nr2f1, Cyp26a1, Cdc50b, Hmx2, Twist1, Otp, Pdgfa, Dlk1, Nptxr, Dchs1, Lingo1, Prdm16, Smad2, Pde8b, Map3k5, Prok2, Syt2, Plxnd1,
Hmga2, Pcdh18, Slc45a3, Pcdh1, Msrb3, Hoxd1, Lhx9, Tsc22d3, Aip, Comp, Trio, Erbb2, Dysf, Srcin1, S1pr5, Unc5b, Prkg1, Nefl, Cdkn2a, Galnt14, Bmi1, Evx1, Myl7, Zbtb7c, Lyl1,
Inhbb, Flrt2, B4galnt1, Sntg1, Cryba2, Chst1, Cabp7, Slc25a31, Rxra, Ptpn13, Dach1, Hs3st5, Six5, Tmem185b, Tdrd6, Islr2, Rap1gap2, Foxp2, Npas2, Prss12, Sorbs3, Tpm1, Fam78b, Pcdhgb6, Hoxb2,
Adcy6, Tbc1d30, C1ql3, Nat8l, Mllt10, Prdm8, St6gal2, Cdk5r2, Gpc6, Matn4, Scrt2, Pdx1, Uts2r, Rxfp3, Gbx2, Wt1, Pou4f1, Galnt7, Tmem164, Atp2a3, Nfia, Gnal, Igf2bp2, Pcgf5, Ctdp1,
Gad1, Mixl1, Bcorl1, Stk39, Kcnh3, Tmem163, Gfra1, Adam11, Ebf1, Sp6, Pax8, Zfp36l2, Tmem151b, Mesp2, Tgfb1, Cdkn2c, Id3, Amz1, Magi2, Kctd1, Gimap5, Tbx2, Plxna2, Runx1t1, Jun,
Atp10a, Neurod2, Aldh1a3, Hoxa2, Pcdh8, Kcnk6, Zic4, Abhd15, Arhgef15, Nrg1, Krt18, Klf13, Ankrd9, Kcnk13, Ch25h, Kit, Adrb3, Gjb2, Astn2, Wnt11, Ppm1h, Boll, Cdk8, Prox1, Kcnc4,
Ntf3, Sh2b2, Rassf5, Ikzf3, Camk2n1, Fstl4, Cxcr4, Npr1, Tmem174, Ndrg1, Cxxc4, Tal1, Dgat2, Speg, Tbca, Arl4c, Cdk6, Ccdc117, Flt4, Sox1, Hes7, Barhl1, Drd4, Sncb, Gpc1,
Npr2, Kiss1r, Adcy9, Dbn1, Neurog1, Lhx2, Avpr1a, Kif21a, Fgf16, Kalrn, Ntsr2, Ephb3, Kcnk12, Gns, Gdf7, Pcdhgb7, Ltb4r2, Vgf, Hes3, Lrrtm1, Trpc3, Pogk, Nkx2-3, Fut4, Chst2,
Rnf220, Akt3, Nr2e1, Trhde, Nlgn1, Ush1g, Gse1, Lhx1, Limd1, Nrxn2, Nrg2, Crb2, Nkd1, Slitrk3, Nfib, Notum, Slc9a2, Kncn, Tmem158, Capn2, St8sia3, Eml6, Nbea, Tcf21, Rragc,
Runx3, Il12rb1, Neto2, Creb3l1, Ppp1r3g, Ikzf1, Fbxw4, Jph2, Zbtb42, Sox4, Nsun3, Egfr, Tdrd1, Sp9, Epha7, Sertad4, Ncs1, Sema5a, Lrat, Fezf1, Satb1, Dlgap2, Cdh6, Wnt8b, Slc22a12,
Eomes, Ntrk2, Ahsa1, Fbxo41, Zic3, Lbx2, Kcns3, Gfra4, Isl2, Bsx, Hes5, Slc7a2, Cxcr3, Slc26a4, Lhx6, Utp14a, Col2a1, Nr3c1, Hr, Lmo4, Foxf2, Nhlh2, Camk2b, Col13a1, Wnt3a,
Adamtsl5, Zc3hav1, Gli3, Ntn4, Dhh, Hand2, Clic6, Tox, Tmem33, Ptch1, Foxa1, Vcan, Sox10, Adra2a, Boc, Irx2, Lmx1b, Onecut1, Rbm28, Wnt5a, Hdac7, Kcna5, Zdbf2, Gad2, Zscan2,
Atoh8, Prdm12, Rreb1, Ncald, Ascl2, Sart3, Pcdhga11, Slc26a2, Man2a1, Foxg1, Gnas, Fzd2, Fam107a, Med12l, Atp1b2, Msx1, Ppp1r9b, Mllt3, Klhl22, Begain, Tchh, Smad5, Gas1, Pitpnm3, Cdk14,
Chst3, Irs4, Espn, Adamts8, Gmppa, Rnf217, Nptx1, Aff3, Syt6, Aacs, Acvr1c, Smarca2, Vcpip1, Adcy1, Tmem114, Gata6, Slc41a2, Sez6, Tbx20, Nav2, Dmrt1, Npas3, Osmr, Fzd6, Lrfn5,
Sh3gl3, Mrfap1, Hey2, Gal3st1, Pdlim2, Rtn4rl2, Shroom3, Golim4, Ccdc136, Foxb2, Cimap1c, Rgs7bp, Onecut3, Kif26b, Pdgfra, Nmnat2, Sox21, Cacna2d1, B3gat1, Col8a2, Elf4, Myo5b, Adrb1, Lin28b, Ece1,
Fgf12, Frem2, Smyd2, Sycp2, Wnt4, Cadps, Meis1, Nr5a1, Bcor, Aspdh, Sobp, Rspo3, Rusc1, Vgll4, Bmp2, Fuca2, Pcdhgb5, Pax3, Lhx5, Nkx1-2, Dab1, Cep135, Grm6, Mdfi, Klf4,
Rasef, Fxyd7, Osbp2, Nav1, Ndrg4, Gdf6, Tlx3, Bahcc1, Hoxc13, Nkpd1, Six1, Gjc2, Sack1h, Rel, Tox2, Wnt3, Thrb, Fahd2a, Adamts19, Nol4, Stxbp5, Nrcam, Lrrc27, Apaf1, Scrt1,
Phospho1, Mogat2, Itpr2, Doc2b, Lhx4, Cbr3, C2cd4d, Six6, Tbc1d1, Sp8, Adcy3, Sh3rf3, Sox30, Chst8, Dio3, Zcwpw1, Cttnbp2, Tmem229a, B4galnt2, Slc8a1, Dact1, Irx1, Lmx1a, Efnb2, Rasip1,
Ptger4, Tnrc18, Hoxc10, Cbx8, Plk5, Wnt6, Slc24a4, Tob1, Rhou, Lrrc10b, Sycp1, Klhl31, Foxe3, Loxl1, Prrx1, Nog, Vax1, Zfp64, Arhgap10, Fgfr2, Sv2c, Ism1, Metrnl, Scube1, Crtc3,
Mettl3, Adam12, Setd7, Psmd14, Hivep2, Zdhhc23, Vsx2, Prr15, Nkx6-1, Emx2, Bmp1, Pou6f1, Kcnf1, Cplx2, Shroom1, Limch1, Parp8, Rfxap, Sox2, Smoc2, Kazald1, Cdk3, Kcna1, Avp, Kcna6,
Cyp1b1, Xirp2, Abhd6, Rgl1, Fzd8, Hoxc4, Npbwr1, Rora, Gja3, Ube2ql1, Adora1, Nr2f2, Cnr1, Sgcz, Tpbg, Clip1, Sack1g, Tada1, Pkdcc, Samd9l, Mnx1, Ptpn5, Cdkn1c, Pard6b, Dlx4,
Frmpd3, Hoxb7, Pura
